lsiRNA processing
Arabidopsis thaliana, Gene Ontology annotations

A process leading to the generation of a functional long small interfering RNA (lsiRNA). lsiRNAs are class of siRNAs 30 to 40 nt in length. lsiRNAs are induced by pathogen infection or under specific growth conditions.

Identifier: GO:0010599
Synonyms: primary lsiRNA processing; RNA interference, production of lsiRNA
Parent terms: is a siRNA processing; part of regulatory ncRNA-mediated post-transcriptional gene silencing
Aspect: biological process
Evidence codes: IMP mutant phenotype

Genes annotated directly (3):
- AGO7 (Argonaute family protein): acts upstream of or within, IMP PMID:18003861
- DCL1 (dicer-like 1): acts upstream of or within, IMP PMID:18003861
- DCL4 (dicer-like 4): acts upstream of or within, IMP PMID:18003861
